Organism: Homo sapiens
Source: Harmonizome dataset Pathway Commons Protein-Protein Interactions
Set type: interacting protein
Association: protein-protein associations from low-throughput or high-throughput protein-protein interaction data
Measurement: association by data aggregation

Genes (7):
A1BG, FURIN, NR4A1, CRYL1, AK2, HNF4A, VCL

Gene list: ABCC6
ATP-binding cassette, sub-family C (CFTR/MRP), member 6. The protein encoded by this gene is a member of the superfamily of ATP-binding cassette (ABC) transporters. ABC proteins transport various molecules across extra- and intra-cellular membranes. ABC genes are divided into seven distinct subfamilies (ABC1, MDR/TAP, MRP, ALD, OABP, GCN20, White). The encoded protein, a member of the MRP subfamily, is involved in multi-drug resistance. Mutations in this gene cause pseudoxanthoma elasticum. Alternatively spliced transcript variants that encode different proteins have been described for this gene. [provided by RefSeq, Jul 2008] (NCBI Entrez Gene Database, 368)
Link: http://www.ncbi.nlm.nih.gov/gene/368
